Set: PMC2615558__F4
Species: Homo sapiens
Database: Harmonizome dataset PFOCR Pathway Figure Associations 2023
Description: Genomic analysis of increased host immune and cell death responses induced by 1918 influenza virus (Pathway Figure Optical Character Recognition, )
Study: PMC2615558
Link: https://pfocr.wikipathways.org/figures/PMC2615558__F4.html
Set type: pathway

Genes (19):
SPI1, CASP8, FOS, FAS, FBN1, PLAUR, CSF3, PRRX1, TIMP3, PLAT, RYBP, CALR, ATF3, LGALS3, CASP9, SLC20A2, CD47, BMPR1B, RBL1
